GO term: cellular response to calcium ion starvation
Species: Sus scrofa
Database: Gene Ontology annotations
Description: Any process that results in a change in state or activity of a cell (in terms of movement, secretion, enzyme production, gene expression, etc.) as a result of deprivation of calcium ions.
Identifier: GO:0072732
Synonyms: cellular response to calcium starvation
Parent terms: is a cellular response to starvation
Aspect: biological process
Evidence codes: IEA electronic annotation; ISS sequence or structural similarity

Genes annotated directly (3):
- MCU (mitochondrial calcium uniporter): involved in, IEA
- ALB (albumin): involved in, ISS
- SMDT1 (single-pass membrane protein with aspartate rich tail 1): involved in, IEA
